# Oligodendroglioma

Organism: Homo sapiens
Source: Harmonizome dataset CTD Gene-Disease Associations
Set type: disease
Association: gene-disease associations by manual literature curation
Measurement: association by literature curation

A well-differentiated (WHO grade II), diffusely infiltrating neuroglial tumor, typically located in the cerebral hemispheres. It is composed predominantly of cells which morphologically resemble oligodendroglia. The neoplastic cells have rounded homogeneous nuclei and, on paraffin sections, a swollen, clear cytoplasm ('honeycomb' appearance). (Adapted from WHO.). A relatively slow-growing glioma that is derived from oligodendrocytes and tends to occur in the cerebral hemispheres, thalamus, or lateral ventricle. They may present at any age, but are most frequent in the third to fifth decades, with an earlier incidence peak in the first decade. Histologically, these tumors are encapsulated, relatively avascular, and tend to form cysts and microcalcifications. Neoplastic cells tend to have small round nuclei surrounded by unstained nuclei. The tumors may vary from well-differentiated to highly anaplastic forms. (From DeVita et al., Cancer: Principles and Practice of Oncology, 5th ed, p2052; Adams et al., Principles of Neurology, 6th ed, p655)|A well-differentiated (WHO grade II), diffusely infiltrating neuroglial tumor, typically located in the cerebral hemispheres. It is composed predominantly of cells which morphologically resemble oligodendroglia. The neoplastic cells have rounded homogeneous nuclei and, on paraffin sections, a swollen, clear cytoplasm ('honeycomb' appearance). (Adapted from WHO)|A well-differentiated (WHO grade II), diffusely infiltrating neuroglial tumor, typically located in the cerebral hemispheres. It is composed predominantly of cells which morphologically resemble oligodendroglia. The neoplastic cells have rounded homogeneous nuclei and, on paraffin sections, a swollen, clear cytoplasm ('honeycomb' appearance). (Adapted from WHO.)|A relatively slow-growing glioma that is derived from oligodendrocytes and tends to occur in the cerebral hemispheres, thalamus, or lateral ventricle. They may present at any age, but are most frequent in the third to fifth decades, with an earlier incidence peak in the first decade. Histologically, these tumors are encapsulated, relatively avascular, and tend to form cysts and microcalcifications. Neoplastic cells tend to have small round nuclei surrounded by unstained nuclei. The tumors may vary from well-differentiated to highly anaplastic forms (MeSH).|A well-differentiated (WHO grade II), diffusely infiltrating neuroglial tumor of adults, typically located in the cerebral hemispheres. It is composed predominantly of cells which morphologically resemble oligodendroglia. The neoplastic cells have rounded homogeneous nuclei and, on paraffin sections, a swollen, clear cytoplasm ('honeycomb' appearance). It generally recurs locally, with median post-operative survival times ranging from 3 to 5 years for patients with all histological grades. (Adapted from WHO.) (Experimental Factor Ontology, EFO_0000632)

Genes (8):
GFOD3P HES1 GDNF IDH2 IDH1 DTX1 HEY1 MGMT

Link: http://ctdbase.org/detail.go?type=disease&acc=MESH:D009837
